Organism: Saccharomyces cerevisiae S288C
Source: Gene Ontology annotations
Aspect: molecular function
Evidence codes: IBA biological aspect of ancestor; IMP mutant phenotype

Genes annotated directly (1):
- ZRT1: enables, IMP PMID:8637895; IBA

GO term: high-affinity zinc transmembrane transporter activity
Enables the transfer of zinc ions (Zn2+) from one side of a membrane to the other, probably powered by proton motive force. In high-affinity transport the transporter is able to bind the solute even if it is only present at very low concentrations.
Identifier: GO:0000006
Synonyms: high affinity zinc uptake transmembrane transporter activity
Parent terms: is a zinc ion transmembrane transporter activity
